# Trachoma

Organism: Homo sapiens
Source: Enrichr library DisGeNET
Set type: genes associated with a disease
Resource: https://www.disgenet.org

Genes (28):
HLA-DRB1, HP, FOXP3, IL10RA, IL1A, OR10A4, IL15, IL17A, CCL2, KIR2DL3, HLA-C, IL13RA1, EBI3, RBM45, IL1B, HLA-A, IL13RA2, IL1RN, KIR2DL2, IFNG, TNF, IL6, HLA-B, IL18R1, MIR147B,
IL4, IL10, LYVE1
